Kinase: TNNI3K (TNNI3 interacting kinase)
Species: Homo sapiens
Database: KEA3, Cheng.KSIN library
Content: kinase-substrate interactions compiled by Cheng and colleagues

Substrates (41):
CCDC40, GAS7, EIF4ENIF1, PPP1R13L, CTTN, PPP1R8, TBC1D22A, HLCS, PAXBP1, NFATC3, HCLS1, FHL2, TRIP10, URI1, TRIP6, PSMA6, MBNL3, MDM2, TAF10, STIP1, CBL, CFL2, PSMA8, PCM1, BAD,
ARID3A, VHL, SARS1, RCHY1, NPM1, BAX, ASAP3, MDFI, ZYX, PRDM10, RGCC, TRIM24, ANXA6, RUVBL2, CSDC2, DAXX
